apelin receptor binding
Canis lupus familiaris, Gene Ontology annotations

Binding to an apelin receptor.

Identifier: GO:0031704
Synonyms: APJ receptor binding
Parent terms: is a neuropeptide receptor binding
Aspect: molecular function
Evidence codes: IEA electronic annotation

Genes annotated directly (2):
- APELA (apelin receptor early endogenous ligand): enables, IEA
- APLN (apelin): enables, IEA
